TG(20:1(11Z)/22:1(13Z)/22:4(7Z,10Z,13Z,16Z))
Homo sapiens, Harmonizome dataset HMDB Metabolites of Enzymes

Link: http://www.hmdb.ca/metabolites/HMDB50557
Set type: metabolite
Association: protein-metabolite associations by manual literature curation
Measurement: association by literature curation

Genes (34):
DGAT2, APOA4, MOGAT1, APOA1, APOB, APOA5, MOGAT2, APOC3, PLB1, CES1, CD36, PNLIPRP1, LIPC, LIPF, CPT2, LPL, LIPE, LIPA, DGAT1, MOGAT3, CPT1A, PNLIPRP2, SLC27A1, PNLIP, P4HB,
APOE, PNPLA3, MGLL, LIPG, CETP, MTTP, CEL, CPT1B, PNPLA4
